Transcription factor: MTA2 (metastasis associated 1 family member 2) (part 2 of 3)
Species: Homo sapiens
Database: TFLink, small- and large-scale evidence

Targets, continued:
FOXRED1, GRIN3B, OSBPL8, TLNRD1, DUSP1, LRRC4B, SNX10, CREBBP, ACRBP, TC2N, PTP4A2, FCHO2, GAL3ST4, CNN2, PFDN4, KCNRG, LTBR, DCTN5, TNNI3K, DSCR8, PPP1R1B, TAF8, IFIH1, RPL36AL, METTL27,
HBQ1, TLR5, RELN, ZNF620, MOV10L1, NFIX, SRP54, TAMALIN, PALD1, CCDC125, SACK1F, SHQ1, MLLT6, POLL, SMIM13, GNL1, HSPD1, TSPAN16, BCL7A, CDH17, SLC4A1AP, TRIM47, CHI3L2, CLCF1, TRAPPC6B,
UPF3A, TMEM191C, SLBP, TTC14, QNG1, TRAPPC13, DHX33, AASDH, FGD6, GART, NDUFS6, KSR2, ESPL1, EMC1, WDR7, TOB1, ACSS2, PTPA, BATF2, USP10, RNF220, GLRX, CENPU, LTV1, TSPAN14,
AMD1, PTGR3, PRUNE1, C12orf57, TENT2, C19orf85, MIGA1, KLHL36, SAP25, CEP95, EPG5, TANC1, USP40, VPS37A, BLTP3A, NDUFA10, STXBP2, ROR2, S1PR5, HSCB, PPP4R3A, RHBDF1, CCDC28B, SKIC3, C5orf15,
E2F3, STARD6, TARBP1, TCFL5, MGAT5B, TRIM35, CNP, CA14, MUC1, ZNF93, PPP1R15A, SPMIP11, C2orf81, APC2, RAP2B, TMEM54, UCP3, RPS8, GOLGB1, FBXO44, CUTA, CDKN1C, TXLNA, SLC38A2, TAP1,
PSME1, PGAP3, CHMP4B, SMIM14, TESK1, INTS6L, NEU1, PTK6, NRXN2, EIF4A2, SLC2A5, STMN1, PYCR1, FADS6, TLR1, DCBLD1, FAM90A1, ANKRD16, PEPD, THAP7, GRHPR, PEMT, CLDN15, TMEM253, ATG5,
TUBA4A, TICAM1, GTF2E1, DYNC1LI1, FBXO34, GAS2L1, ZDHHC14, RNPS1, MXI1, LRRCC1, YWHAG, DIAPH3, LNPK, GNAL, MDM4, EIF3K, SPRYD3, HMGN2, PHF19, CTCF, DHDDS, ANTXR2, PPM1N, OTUD7B, THAP3,
FANCA, RIMS3, IL17RD, ZBTB37, NCOA1, ZMYND8, ADRA1A, CAAP1, CYP2W1, EAPP, PUM3, C9orf85, METTL15, MMUT, ARID3C, SIRAL2, KHDC1, JSRP1, ANKRD35, ATP2C1, ZNF181, CHRAC1, YWHAZ, GDF15, NOTCH2NLA,
BBIP1, TRMT13, TTLL1, NECAP2, CCDC25, RFX5, DDHD1, SNAPIN, LACTB2, GGT1, AGAP3, UBE2O, DNPEP, NSFL1C, SLC4A4, FZD2, RPL11, TEAD2, DTWD1, NREP, DNAJB2, PELI2, ZDHHC24, OR2AT4, TIGD2,
ITGB3BP, RNASEH2A, PLXNB2, GARNL3, ZNF217, BLM, ALS2, HNRNPA1, EIPR1, INPP5E, PACC1, WFDC1, AHNAK, NOP53, DDB2, SP3, GYPC, SECISBP2L, VSIG10, CEP120, SLC8A2, CISD1, TMED1, ENTREP3, E2F1,
SP100, ADCK2, KLF6, MTA2, SETD4, IGF2R, SOS2, CDCA2, CDR2, AKR1B15, LRP11, ITM2A, ZNF282, AP4B1, JADE1, PDK3, NEU4, CUL7, RABGAP1L, TMEM140, CCDC24, ZNF180, CARF, ZNF280C, HSD17B4,
ADAMTS7, SAMD5, KIAA1671, FSBP, MARF1, PARD6B, ZNF696, CDC42EP4, ATG101, CCR5, IFT20, PFKFB4, BAD, ARHGEF7, CHRNE, RUSF1, SEPHS1, GFAP, AKIRIN1, ACHE, TCAF1, CSE1L, TP53BP1, IPO9, CEP63,
RSRC1, HEBP2, TARS2, CNOT7, RBSN, PLCB2, SULT1A2, NRAS, LRRC47, HELT, LCOR, AHSP, ZNF816, ANKRD31, PPT2, NDUFV1, TPH2, RC3H1, C1orf216, NOD1, ELOVL5, PTK2, FOXN2, SOX8, VPS45,
MTG2, SOCS5, DPH6, ABCD1, LRP6, PDE4C, PARP10, LRRC25, PCF11, PGBD4, PIM1, UBR4, GOSR2, PMPCB, DMXL2, DAZAP2, SUSD1, CDAN1, ZBTB7B, PREX2, CORO2A, METAP1, INPP5F, PRPF40A, SLC71A1,
MYO1H, FANCD2, ERCC3, MLEC, DIXDC1, LIN54, DPP7, NHERF2, AP4E1, ZNF800, THAP6, COLGALT1, FAM241A, ORC3, STEAP3, WARS2, RAP1GAP, TSTD2, HDIP1, RIOK2, BCS1L, IFT88, TMEM60, CFAP161, TAB2,
METTL13, SLC26A1, ZNF34, NUDT5, ZNF215, KCNN4, SMAD5, RAD21L1, MPZL1, RUFY2, ERV3-1, CD55, CXCR3, PAN3, MFSD8, POLE2, PER1, C18orf21, ZCRB1, SIVA1, CFAP410, CDC42BPG, KLK1, P4HB, CHST1,
CENPK, ATP6V1A, ZBED4, DIPK2A, FEZ1, MRPL57, LMAN1L, NUP133, TMEM63B, FAXDC2, DOCK6, PURG, PIM2, NLRP2, CHMP3, AARS2, WNT7B, GPATCH4, CACNA1H, DAND5, CPEB2, ACTL6A, RCOR3, SON, PANO1,
S100A1, CCDC86, JMJD1C, GNG8, PCSK1N, BBOF1, H4C1, RPL19, MME, CENPA, TUBB6, ZNF580, RPL36A-HNRNPH2, SNUPN, ST3GAL1, KATNAL1, QARS1, BZW2, TCP11L2, SHOX2, KRT79, SUMF1, NRROS, ELAPOR2, GOLPH3,
CYTH4, TLE6, SPRYD4, RPL27, RAB7B, DIPK1B, MYO16, CBX4, GTF2H1, CENATAC, HNRNPUL2-BSCL2, MMP15, EEPD1, GNG10, NQO1, CEMP1, ATP8B2, KRT18, RIN1, IQCN, TNFRSF21, ELOF1, CLCC1, ATAD2, EHD1,
CYP4V2, TMC8, RASA1, SMIM30, GRK4, FPGT, CCNL2, HSPA1A, SURF1, GLCCI1, MORF4L2, CCDC71, SP7, UNC5A, EDEM2, AOPEP, NMU, IL13RA1, ZNF827, TRAK2, SMURF1, SLC39A6, TGFB1, BCL2A1, PAPPA2,
PRR13, RFFL, FAM13A, PLK5, MED25, SPOCD1, SBNO1, SNX17, ZGLP1, EBF1, SMC2, TVP23B, STAT5A, PCCA, NXPH4, SRC, EVA1B, SEZ6L, ZNF891, TPP2, NSL1, CNTNAP2, ZBTB18, LZTS3, PLPPR3,
ACOT13, MCUR1, TIFA, NLRP6, SNX8, GHITM, DDX19A, RPL32, DPY19L1, CNIH3, H3C1, CASKIN2, RPS15, FGF13, ARHGAP24, ITCH, CPNE2, TRABD, MRPL3, PEX14, CLIC4, CAT, MYO19, RECQL5, TEP1,
LDLR, ECE1, LGR6, ZNHIT1, MTCH1, WDPCP, CEBPZ, ACIN1, INTS4, GABPA, SH3GL1, CTTNBP2, GANC, TMEM268, C1orf174, DDX24, GPBP1L1, SAP30L, CDCA8, CTSZ, PEA15, SGSM2, WDR53, PLEKHG1, MRPL14,
FSCN1, EIF3H, SPRY1, MED18, SALL2, MED6, YDJC, CNOT12, ENC1, BARD1, SNRPC, RAB11FIP4, ZHX1, HFM1, CENPW, PGCKA1, PFDN6, MYG1, LSM8, SEC14L2, C4BPB, RENBP, USP2, LSM14A, TRAJ7,
TMEM213, TBC1D31, RAB30, BLOC1S2, CAMSAP1, TULP2, DCUN1D4, CARD9, ZNF768, TNFRSF19, PYCR2, TNFRSF12A, METTL4, ANKRD26, CPEB4, PAOX, SMIM7, BPTF, PPP6R2, ZFTRAF1, PGD, JRKL, GPR137, GRIN1, NOL3,
C11orf98, COX7C, RPL6, LRRC36, POLA1, ASB1, TAF6, RAB11FIP2, GTF3C1, SLC35G6, SMIM10L1, TRIM67, CALCOCO2, CILK1, PTGES3L, PSKH1, ZNF562, ARL2, SLC25A1, SBF1, VCL, UBQLN4, UBE2M, MRPL2, DCUN1D2,
ZNF785, BTBD18, B3GALNT2, DCLRE1A, NLE1, CTR9, HOXB2, RNF5, DET1, CIAO1, BRCA2, RAPGEF5, JAG2, ADGRG7, NDFIP2, ESAM, ABCD2, DGKD, PABIR1, LSM14B, PGPEP1, PLAAT4, MOV10, PABIR2, CTSC,
MRPL55, GTF3C6, H2AZ1, PHF2, RTCA, SRSF10, SHD, CRABP2, TIGAR, ALLC, NFIB, CRB1, ZFPM1, C19orf38, FOXL2NB, NACC1, ITPA, TBX6, RBPJ, NIBAN1, AREL1, NAA11, BCL10, ZAR1L, PHF10,
HSPB1, CYP46A1, SACK1E, CYP2R1, ITGB2, CDK4, PEX13, EMC4, TRAPPC14, NECAP1, LRRC37A, MSC, TMEM97, GDF2, LIMCH1, KIAA2013, HS2ST1, RGS10, ERBB3, BTN2A2, BLOC1S1, NIPSNAP2, KXD1, SRSF5, RCOR1,
TMEM59L, HEMGN, ARMC3, YTHDF2, SAMD3, FARP2, GOLGA5, NR4A1, SEC31A, LRRC42, TSEN34, NR4A2, CIC, CDH24, NCOA7, SLC25A37, ANKRD12, ILKAP, UBR3, SPOP, WASHC2A, TBCB, PRKAR1B, THOC6, SYNCRIP,
ZCCHC24, RPS14, HELZ2, MYL12A, IFT70A, SLC23A3, BMP1, DNAAF6, CASKIN1, CLEC2L, PHTF1, BBX, KIF18B, IGLV6-57, DNAJC1, CFLAR, BAK1, GALP, IVNS1ABP, WDR1, AP1B1, PITPNM1, POP7, RCC1L, CEP295,
TTI1, CACNB2, BRICD5, ATP6V1G2, PTPRCAP, EGR4, BTN3A1, KBTBD4, FGFRL1, UBE3B, TNC, TP53BP2, ITGA4, NAPB, SNX14, EIF4G3, CA12, SLC2A13, IL18RAP, SLC11A1, H2AC11, RARS2, PCK2, UBE2F, TBC1D15,
GALNT4, TMUB1, ERCC4, ASAP1, DPH2, TCF25, PPWD1, HOXC5, PCYT1A, VGLL4, SETD7, NDUFB3, RCC1, TSPAN13, CLIP1, PPP6R3, SDC2, LNPEP, SMG8, LAMB1, THRB, CES3, POFUT1, BABAM2, TUBB8,
RPS21, KCTD19, GARIN5B, TEX15, DPY19L3, PDF, MFAP3, MIEF2, ERC1, ANPEP, MANBAL, EDC4, ATMIN, CORO1B, C2orf92, WDR75, TEF, CHTOP, SLC6A19, PRTFDC1, GNG5, PHLDB3, TREX1, RYBP, TIMM10B,
SMAD7, VEZF1, UBAP1, MAN2A1, TIMCC, MYC, EZH2, MKRN1, USP38, SHISA9, CAMK2N1, ZCWPW1, NPDC1, ZNF578, DONSON, PLXNB1, NDUFB5, CYB561, GTF2IRD1, TRA2B, IFITM3, CSKMT, IGLV3-21, MARVELD1, ASB7,
MSANTD4, CANX, ARHGAP22, OBSL1, VGF, SYT10, PLA2G4C, LMOD1, TET1, SPAST, CYB5R1, ZNF709, RHOF, TCP1, JUN, MRPS34, DDX46, STK40, GPN3, FOXP1, ILF2, RBM45, CDK1, ARHGAP45, RNF34,
ZP3, MAP3K8, NUDT18, ENKD1, SIGLECL1, ANTKMT, TCN2, CHMP1B, C18orf54, CSF1R, ADRM1, PTPN22, OR2V1, PDXK, HSD3B7, SLC35F5, FCGR2A, GNAI3, EIF2S2, SYNJ2BP, ATP13A3, BDH1, SKAP1, TBC1D24, EIF5B,
TRIM69, TM2D3, RNF115, TAF11, SRP9, CYRIA, RBMXL1, BAZ1A, CHCHD1, KCNIP2, MTRF1, C20orf141, IFITM1, CES1, TNK1, SLC25A28, MCOLN1, ZNF596, PRKRA, MLLT11, TGM2, ZNF778, SDC4, PIP5KL1, PREP,
WDFY2, P3H3, GGPS1, BSG, SIRT1, ZNF260, DNAAF11, ISY1, ARHGAP23, LIMD1, TACC1, NFKBIE, MARCHF8, TTF2, GBGT1, MARK1, TFIP11, TRABD2A, TRIQK, MICAL3, SEC24D, TSHZ3, TMEM222, ST3GAL2, ZSWIM6,
BRME1, CSTF2, TRAJ22, RIPOR2, PPP3CA, CERS6, NRP2, KCNK5, TFDP1, TBPL1, SMIM19, ARF4, MAP3K11, HDAC7, NIPAL1, CCNO, FNDC8, SLC29A2, CYB5R4, ANKRD28, ATP8A1, COQ10B, KRAS, MIEN1, RAC2,
GIT1, PRMT9, ZNF770, TOMM70, PLXND1, ANKRD36, PRPF38A, POU2F2, NXT1, CALU, RABEP1, FAM110A, PPP2R2A, HSPB2, CASP10, RABGGTA, H2BC4, CHD1L, EFHC2, CMBL, CFAP418, ERCC6, FIBP, PGA3, NCDN,
DIP2B, MAPK1IP1L, SYNJ2, AK1, TRAF3IP3, ALOXE3, LRP2, CRNKL1, MOSPD3, ADAM29, ALG9, IL10RB, OTULIN, TTLL4, ZNF341, ANGPTL6, YWHAE, ST8SIA1, NUBP2, ANLN, STAG2, RPRD1A, BRI3, ZNF319, RIMBP3B,
SHC1, ACTR3B, TAGLN2, COMMD2, KRTCAP2, RHBDD2, HADH, JPH2, KHSRP, DST, ZBTB35, COQ7, PIK3CD, FHL3, RSPH4A, DEAF1, KANSL3, ZNF574, SULT6B1, PRPF4, DNAH2, TRPV3, DKKL1, FBXO31, TP53RK,
BCL7C, AUNIP, WDR31, MEIS1, BOD1L1, ZFP36L1, POLR2B, TUBB2A, OASL, NUCB2, COLGALT2, IL17RC, KIF20A, CCDC78, DAAM1, TRAV40, DCAF7, COQ2, ECHDC2, PPARGC1B, ANKRD23, PLEKHA4, FXYD5, VPS54, ATP5ME,
RND1, NOL10, HES2, ZCCHC2, ITGAX, TMX2, KLHDC1, CKLF, FOXS1, ZNF213, GATAD2B, STMP1, YWHAB, EXTL1, MDM2, RAD23B, SEMA4D, ABCC10, ALDOA, CREM, FECH, HNRNPA3, SYT7, EPHB6, PRELID3A,
RUBCN, ZNF205, METTL14, FUCA2, PGRMC2, MLXIP, GOSR1, PRXL2C, KLHL27, IREB2, FBXO17, METTL17, MAN1A1, MISFA, LPIN2, RGCC, FCHSD2, MICALL2, TMEM44, PSRC1, IL5RA, PRORP, SSB, CD3D, S100A4,
ABCA2, N4BP2, PPP1R3E, VPS13B, CAPNS1, TMEM106B, VTA1, KIF11, RNF215, KCND1, MTPN, REV1, ABCA6, SSR4, FAHD2A, NAA40, LRRC37A3, SERINC3, TMEM35B, MTCL1, MISO1, HDGF, GMIP, ENTPD4, RICTOR,
JUND, MYLIP, RPLP1, PIP4K2B, LTBP3, BCL2L1, MNX1, SLC26A2, GSTP1, GIPC1, ABL1, CITED2, RHBDL3, KIAA1217, FICD, BTBD2, ASAP3, SPI1, POLR2H, BMS1, POLR3A, CLLU1-AS1, RSPO2, RFX7, KNOP1,
TAB1, AP5M1, FXYD2, ZNF687, CYP26A1, VPS33B, DGKA, BANF1, POLD2, NPAS1, UGCG, CDYL, DDB1, IRF2BP2, CHPF, PDK1, NOS3, GPR141, SF3B1, YKT6, GRB2, RUNDC3A, HEXIM2, THUMPD1, SH2D5,
ZNF83, CHRNA1, KCNT1, IGF2BP1, ALDH9A1, PDLIM7, LURAP1, RIPOR3, TMEM101, CCDC187, PTPRH, TNFAIP3, STAT3, LBHD1, EFNA3, FZD5, TMEM120B, TPM4, SLC25A45, SH3BP2, SUMO1, SLC12A8, MTTP, AGO4, BIRC2,
PRMT3, ITM2C, ETV2, USP8, ADGRF3, SOCS2, KDELR1, SLC41A1, VDAC2, UBXN8, RAB3IP, OPHN1, DPH7, C4orf33, OPN1SW, SFT2D2, ZFYVE9, ZNF646, CYP39A1, RAC1, NT5DC4, VMAC, SMARCD2, RSF1, C9,
NKG7, MAN1A2, UBE2J1, CFAP61, GRM8, CHSY1, ZNF277, TNFRSF10A, PIGQ, LDAH, C19orf84, KCNQ4, UCHL5, TXNDC2, NOX5, SERPINH1, MFSD2B, WDR20, NFATC4, CRLF3, TRAPPC5, GPC6, ZNF431, MCUB, RSPH3,
DBF4B, PRKCA, GDAP1, PLCH1, FMNL2, H1-2, DEPDC5, COPB1, RPS23, HEPH, ZSCAN29, POLR2L, SLC5A5, HLTF, PIGK, CLN8, SLC16A5, PICALM, CCDC124, TMEM263, FNIP1, SAMM50, COMT, LIAS, SENP6,
YIPF5, EBAG9, TRIO, TRIM11, UBXN2A, ZFAND1, GTF2A2, ARHGDIB, PPIL3, CAMTA1, ZNF280A, PIGV, ZNF57, CDKL1, CERS2, NFKBIL1, THBS3, SRXN1, GABRA1, SCAND3, RND2, MPHOSPH8, PATL2, CRB2, BLOC1S6,
AKAP1, ALDH3A2, NVL, VSIG10L, TMSB4X, DNAH14, ACVR1B, TRIM34, UTRN, H2BC14, MROH6, NAV1, BATF3, P2RY10, SBK3, DENND4C, KDELR3, FBL, NUTF2, ELN, CREG1, AGO3, THEM4, GAPDH, STOML1,
EVI5, BEND6, ATF1, ABCC3, LCMT1, POLI, GMFB, AK4, MNT, ZNF764, HPGD, LAMP1, SPRED1, SF3A3, ZNF268, MBIP, C2CD2L, CIMAP1D, ACTR1A, RTN4RL1, SLC6A8, MKRN2, SLC9A2, UNKL, FBXL19,
LSP1, MYCBPAP, UTP15, SDHD, DLGAP5, ARMH3, ERGIC3, ABCC5, YPEL2, EXOC3L1, MTERF1, IPO11, ZNF398, KCNN1, C3AR1, MESP2, SMIM15, ODAD1, LAMA5, KDM1A, AFG3L2, NUP210, DAPK1, ADAMTSL5, ANKRD17,
STXBP3, LAT2, MEIS2, ZC3H4, HACD2, SIKE1, CBX6, RAVER1, WDSUB1, AHCYL1, DHCR24, F2RL1, JUNB, IPO4, TRAF6, APLF, FLNC, SPATA2, LY6G6F, DIS3L2, KLHL21, EPS15L1, TTC39A, ACY1, YPEL1,
DUSP22, USH1G, PSMB7, SCG3, LBR, MIEF1, ASIC2, HSPG2, DYNLT1, MEF2D, APBA3, BRD7, PSMD5, BTK, LAMTOR1, PPP1CB, AIFM1, LHFPL2, SACK1G, RND3, ABL2, CNOT6L, RPA3, NTSR1, MGAT4B,
DLX2, MBOAT2, FTSJ1, MIDN, ZNF669, TAOK3, ZNF677, WDR26, EIF2B5, DNASE2, ZNF77, HDHD2, ITGA7, PPP2R5A, ARMC10, CNTRL, RPL24, RXFP3, LIN9, DNAJB5, GNB4, NUDCD3, RPS26, RPL12, ERMAP,
MTDH, CDCA4, CD34, ZNF165, TMEM209, UBQLN1, PRKAR1A, PDAP1, PCSK7, MFGE8, PHF5A, NFE2, SLCO2B1, CHCHD4, DNAJC30, DYRK2, C6orf132, FAM168A, YIPF3, RHOBTB3, MTNAP1, PPA2, TTC4, BPGM, ITGA5,
KLK4, ZNF586, POLR1G, TCF12, RASSF5, SOX12, HIBADH, RPL28, GIPR, IGF1, RGS12, CYB5D1, WNK1, MBD5, ZC3H15, DR1, EXOSC4, LRRC37B, CD300H, ACTB, AZI2, EXOC3L4, MEMO1, EMC7, TACC3,
PDPK1, SLIRP, VPS35, SQSTM1, DNAAF1, GPR3, CHMP2A, FGD4, UBE2J2, PGS1, PPP2R1B, ANK2, SPTBN2, LMTK3, GUCY2D, SERBP1, RAB2A, ZNF674, UBE2Q2, C19orf73, UBE2S, ZNF619, HEMK1, TTC33, TSLIG3A,
KDM5C, POMT1, DNAJC28, UBQLN2, TBCD, SMCR8, PREPL, PBDC1, CDCA3, SNX19, KRT77, MORC1, TRIP13, LEF1, SRSF6, PSMD10, CCL15, MVK, ARHGDIA, SHFL, AP3D1, RBMS2, TNFAIP1, RHOB, NINJ1,
SRF, TSC22D1, FXYD6, WRAP53, ZC3H13, YBEY, NDUFB6, SLC26A10P, CDIP1, CC2D1A, ZBTB38, ANKS1B, TMEM11, PPP1CC, DEF8, PRR11, TUBB4A, EGFL7, KIF5A, STAU2, TMEM168, LEPR, PCID2, PEAK1, SIRT7,
FMNL1, ITGAV, RPL30, SCAF1, TMPRSS11F, STXBP4, NPIPB2, ACTR10, QKI, KAT2B, ORMDL1, MRPS10, OBSCN-AS1, FAM91A1, SRRD, NECTIN2, TNIP2, ANGPTL4, ITGAL, IFT70B, NMNAT1, MRPL39, ZSCAN9, MED19, MCL1,
AIFM2, RAB5A, ARL6IP1, ARMH4, SLC26A11, NDUFS5, DLL1, RPLP2, WDR12, BET1L, BUB1, TTC9, STX10, GID8, BRF2, KIF13B, CHEK2, FIMP1, VWA5A, CDHR2, PSD, HCN2, RPS6KA3, TESMIN, BCOR,
MS4A3, AXIN1, DTX4, FSD2, RNF121, WSCD2, ANKRD13C, ETFA, CLP1, CISD3, GNA12, PSCA, DSCC1, ZNF426, BTG2, CAVIN2, PARL, TBC1D17, IGLL1, C2orf15, ARHGEF1, PDCD1LG2, CPQ, GPANK1, SLC35F2,
CGGBP1, GPR171, ADK, ZNF615, TLCD4-RWDD3, ISCA1, KMT2B, EPC2, FOXH1, ATP7B, FRMD8, LYST, CCDC174, NICOL1, EIF1B, SPMIP3, FBXO36, SMCO1, RIC1, DHX9, UBE2E1, NDUFAB1, INTS1, FKBP15, NPAT,
TOGARAM1, CD22, SLC45A2, ACTMAP, BCAT2, THAP9, CCDC8, DCTN2, RAPGEF3, NTAQ1, RBBP5, MORN5, ACTG1, IFT46, EXD3, LRRC75B, DDX5, IFT56, ATPAF1, PRR5, KDM4D, PPIG, NUBPL, FBRS, PPRC1,
ITM2B, CLTA, FAM174C, APOE, DEK, SASS6, PSMA6, COG3, PITX3, DNAJC22, HIVEP3, NR1D1, SPIDR, NCOA3, EWSR1, SNAPC2, EIF4E, CFAP20, PIGG, RBKS, SWI5, GAB3, UQCRQ, SELL, TRAF4,
COMMD7, DNAJB6, RCN3, FCF1, BMP2K, TMBIM6, TEX14, ITGB3, GFOD1, TNFRSF1A, MMGT1, SYCP2L, VCF1, PPP5C, CRIPT, RABEP2, C10orf71, GPR107, FLVCR2, ERI3, FH, HNRNPUL2, ERCC2, CCNE1, NBPF12,
ZFP1, C6orf120, MICOS10-NBL1, MRPS31, ITSN2, ZNF740, MAP1S, E2F5, MAD2L2, ESYT1, LILRB1, FOXO1, BRPF3, ATRIP, SUOX, NUS1, FGF9, ADGRL1, CHM, CKS1B, DDR1, SINHCAF, PRLR, SNN, FOXO4,
DLG3, ZBTB33, SLC22A13, RAB39A, RAB31, DLL4, UBXN10, PPP1R12B, SAV1, SPG11, TMEM65, ST8SIA4, SRL, CERS5, MRPL36, CEP72, MOGAT3, PPFIA4, CXorf65, DSC2, PLBD1, CCDC85C, GIGYF1, NPAS4, GCLM,
DOT1L, FAM117B, HAUS3, UBE2N, UBXN4, KAT6B, TMA7, GCNT1, LRP3, GNG3, ACAP3, P2RX6, ARPC3, GNB3, GNPDA2, CHPT1, CD59, AMT, BCAP29, SNRPA1, CD28, RPN2, RBP5, LEPROT, PPTC7,
COX17, CFAP210, TIMM8B, WHR1, SRSF9, BTF3, PRDM1, FBXO11, LIN7C, ZNF692, LTK, CCDC146, ABCA10, TOR4A, TRIM7, C1orf35, SPDYC, VMA22, HACD3, MED14, MTRFR, STK17B, ZC3H10, ZMYM3, ANTXR1,
SIRT2, ANKRA2, SMAP2, KSR1, ACSL6, PPP2R5E, SYNJ2BP-COX16, PNPLA7, ZNF592, TAL1, KMO, TRIM6, TMEM267, NFX1, CCNH, SF3B3, TMEM245, BDP1, TSPAN5, DOCK7, GNL3L, KCTD16, TEN1, STKLD1, MINDY4,
TMEM164, ADAM18, ZMYND12, WDR46, TTC27, RNF8, HERC2, CAST, ENPP1, AKAP13, CNN1, NFKB1, ZBTB48, EML2, FGFR3, PRCC, RASSF1, BHLHE41, TFPT, TYMS, FGF18, AP1M2, ZNF41, VIPR2, PDE4D,
PARPBP, QTGAL, GDI1, DHRS1, ZMYM6, NECTIN1, SEM1, HYAL3, ZNF347, ZNF510, NEK2, SYNGR1, AP5S1, ZNF526, NIBAN2, PPP2R5B, EFHD1, UBE2H, CEP83, DTX1, GP1BB, TNPO1, MAP3K21, MCM3AP, PNCK,
SEH1L, SCGN, TRPM4, PBXIP1, FBXL9P, SARAF, BICRAL, SDS, ABCB8, ENO3, SEPTIN11, LANCL2, CIMAP1B, WDR37, WDR87, C8orf82, TXNRD2, DERPC, ATG14, ARHGEF12, LRIF1, SCARB2, TMEM217, TMEM272, PRIMPOL,
SLF1, CCDC148, SPRR2A, HSF2BP, RANBP6, CXXC4, GALNT7, NME7, MACO1, FAM219B, PPHLN1, SMAD2, FCMR, DRC8, NUTM1, C21orf58, CAPN7, CSNK1G2, EFL1, ZNF451, AKR1D1, ZC3H7B, TMEM238, CLK1, HSPA5,
FAM89B, ACAP1, ILF3, CASP3, SRCIN1, ANG, IQSEC1, PFN1, SETD1A, PHLDB1, TRNAU1AP, UEVLD, UBE2T, ARIH1, CD99, ASB6, ZKSCAN2, YJU2, NEIL3, SEMA4F, APOBEC3D, HRK, RPL17, SLC7A4, WIPF3,
OSBPL2, FANCI, CD160, ACD, ACTA1, ERAL1, DCAF4, PLEKHH3, PTEN, CCRL2, SPATA20, ZBED1, FCHO1, TTLL9, CCDC6, CWC15, TANGO2, SLC25A6, ATP5MC3, MGAT4A, ASAH1, GOT2, ZNF630, MINK1, CWC27,
LSM3, CD164, NALF1, TNKS2, EZR, PARVB, SVBP, IL4, AUP1, NDUFAF6, RNF139, ZFP62, ATP8B3, TRIM14, PPFIA1, NR4A3, GSN, PDZD2, BOLA3, GTSF1, PEX3, PLA2G12A, KHK, ZNF639, SLC44A2,
EXD1, ITGB6, IDH3B, RPP40, ARMCX5, TRMT10A, ANKRD37, HDAC2, PCLAF, KCNC3, CDH1, R3HDM4, DHRS3, FBXO28, POLM, MIGA2, SLC26A4, ZSCAN12, PRAME, TBC1D13, OIP5, CA1, MCFD2, ZCCHC9, SCFD2,
TAF1A, CAP1, GK, MTERF3, NCR3LG1, FCRL2, PIGO, KIF18A, ITPRIPL2, ARF1, RAB14, SLC4A3, MYO7B, MAP4K1, SLC51A, CDHR1, L3MBTL4, LHX2, SORD, PIP5K1B, HEPACAM2, LGALS12, BRD3, RPL8, DNAJA3,
TMEM38B, SFRP1, ECHDC1, NME3, FBXO48, NFATC1, SLC43A3, CSTB, INTS12, TMEM95, CDC123, GPHRB, MAPK13, EXOSC9, ZNF446, SQLE, TBC1D19, TFB1M, SNX33, LHFPL4, GON4L, HOOK3, PTP4A3, NYAP1, TMEM242,
STAT1, SHLD3, TSLIG1, ADRB3, ARRDC2, HEXIM1, SMIM10, ING4, EXO1, NOSIP, TOR1AIP2, HARS2, SFTA2, ZNF529, DTNBP1, FHOD1, SCD5, R3HDM2, MARS2, YARS1, CNPY3, STIM2, SH3BP1, DNAJB8, PBX2,
ETHE1, LRCH3, PPP1R9B, SLC10A7, CDK5RAP2, TMCC3, ZNF609, PTGFRN, DUSP11, TBL1XR1, SOS1, TMED10, MAT2A, BBC3, IRAK1BP1, BRWD1, NEDD4L, NEURL2, SLC39A9, GLIS2, RAI1, CACNA1F, HMGN1, FEM1B, RHEX,
RAD54L2, TFDP2, H2BC12, RERE, CCDC3, SP8, DDX3X, LAMA3, ANXA5, ZC3H12C, RFTN1, KAT2A, RSBN1, MAP2K2, BRI3BP, RAG1, TNPO3, TMEM120A, DERL2, RELCH, POU3F2, EXOC4, SLC52A2, CCDC80, KAT8,
NCAPG2, ST7, F3, POLDIP3, IQUB, PDK4, NES, CLK2, TCF7, BCL9L, SNRNP70, MBTPS1, NUP214, DIRAS1, COPZ1, NOP10, FUNDC2, NSUN2, PDXDC1, HNRNPLL, ZGRF1, CCDC159, MRPS9, PXN, TRIP4,
SGTB, NAPRT, MED26, PCBP1, ACADM, TOP2B, USP34, RNF145, EFHC1, TNNT1, GGNBP2, SLC20A1, WNT10A, SPOPL, STAP1, PTBP3, FMR1, TRBV14, ZNF74, SNTA1, CORO7-PAM16, CCDC50, PTCH2, ASB13, DOCK11,
MTIF2, SSC4D, AGPAT5, CECR2, DAGLB, SDAD1, CASP6, TUBB, FST, NRARP, JARID2, UBE2A, SRR, C16orf46, MED15, DENND6A, CCNI, SLC2A12, ELF2, FCRL3, RILPL2, LLGL2, ID2, ERVK3-1, ATOX1,
NRIP1, TAF1D, AGPS, PRDM12, DNAJB4, ZNF467, PKMYT1, ABHD15, VASP, SLC45A3, RNF130, TOMM20, GABBR1, NOCT, ZNF343, RPH3AL, RAD51C, TBC1D10C, MRPS33, ZNF589, RELA, PAXX, CHRNA5, OXCT1, LY9,
ZNF410, SUDS3, SLCO4A1, KAZALD1, RHBDD3, NFS1, HELZ, RHAG, PPP1R16B, SVIL, MTBP, UBR5, CTDSP2, SPSB3, NFE2L3, IGFBP6, USP51, PRKX, BLTP3B, ZNF280D, EIF1AD, FCER2, CBX7, PLEKHF2, CIAO2A,
DNAI2, NACA, GEMIN8, STK11, SOD2, ATP6V1E2, GDF1, AFF1, RCBTB2, BTBD1, RNF126, SREBF2, OGA, PTPMT1, TPGS1, TP53TG5, ITPRIP, TMED5, ELP2, CA11, NEMP1, GIN1, PLAU, POP1, DMWD,
UBTD2, ALKBH8, SIAH2, WFDC3, PNPLA1, CEP44, MAP2K5, MAPKAPK3, CDC7, SUGCT, NELFCD, TNS2, PUS1, ISLR, ENTPD7, SYNC, ULBP1, DENND1A, ATP7A, SLC67A1, MRTFA, ACSL4, GHRL, MAP3K6, IDUA,
TIPARP, NIN, IRX5, ADAM28, SLC35E1, FGD3, CHIC2, IMPA2, HSD17B6, UBC, GALNT11, TNIK, ESCO1, PEDS1, KCTD6, SUPT3H, WRAP73, PLVAP, TBX1, CLSPN, SYNJ1, ZC3H11D, TBC1D16, PDIK1L, OCIAD1,
PLBD2, METTL3, DPP3, GLI4, PPIL4, YES1, ARMC5, CPA5, DARS1, SLFN14, OAS3, RPL27A, IL17C, EEF1AKMT4-ECE2, ZNF668, ARSK, TYW2, PTPRS, GIMD1, UBE2Z, RHBDD1, BYSL, HNRNPF, TBC1D1, IL9R,
MRPL16, ZNF614, SSR3, MRI1, MTFR1L, CYP20A1, COQ8B, HIPK3, CUL9, HSPA4, IRF1, STX3, LIN28A, FUCA1, GTF2IRD2, SPAG9, ECH1, KLK13, NMI, ZNF395, NAA25, ADARB2, PRKCB, ADAMTS14, CYTH3,
ZDHHC5, CX3CL1, MED1, PFKL, ACTN4, CEP170, EPOR, TAF1, SMARCC2, PRKAR2B, DCAF11, TUBA1A, FAM111A, RTL8A, ERBIN, ITGAM, FADS3, SKAP2, GAA, CIITA, AK7, ELP1, DGCR8, CCDC59, MCAM
